microRNA set: chr2 239305462 239351804
Species: Homo sapiens
Database: miEAA, miRBase Cluster precursor

microRNAs (2):
- hsa-mir-2467
- hsa-mir-4269
